Lymphocytic colitis
Homo sapiens, Enrichr library Rare Diseases GeneRIF ARCHS4 Predictions

Set type: genes associated with a disease
Resource: https://www.ncbi.nlm.nih.gov/gene/about-generif

Genes (200):
TYROBP, LILRB5, ARID5A, SOCS1, B2M, PFKFB3, FCGRT, LGMN, DUSP2, FTL, MAFB, SERPINB2, GRN, PLEKHO1, ACOD1, NFKB2, LPXN, NCF2, EMILIN2, FLVCR2, AIF1, THEMIS2, GPR132, TCIRG1, MS4A7,
ANPEP, RELB, CD14, FFAR3, AMPD3, DTX3L, HLA-DPB1, PIK3AP1, BCL3, C3AR1, EPSTI1, NFKBIZ, C1QA, UNC93B1, CTSS, SOD2, STX11, LITAF, ADAMDEC1, IL27, IL1B, BTG1, RHOG, LAPTM5, NINJ1,
OSCAR, CASP1, CTSZ, P2RX7, TNFAIP3, BATF, NPL, MAP3K8, IFIH1, ACP5, CD4, STAT5A, ITGAX, TNFAIP2, TOM1, PRKCD, GBP1, TLR2, MX2, ZFP36, ADPRH, FCER1G, LCP1, IL15RA, C5AR1,
RAB7B, METRNL, LILRB2, PTGS2, DRAM1, CD83, HLA-DMB, PLAUR, SLAMF1, SLAMF7, CTSH, MPEG1, TNIP3, NFKBIA, HLA-A, CYTH1, CD86, SLC7A7, CCR1, KMO, IL10, TAP1, CYBB, LCP2, RASSF5,
NCKAP1L, TFEC, MSC, CXCL8, CYTH4, HLA-DRB3, TNIP1, CD53, CCRL2, LILRB4, SIGLEC1, LYN, RNF19B, CD40, AOAH, VAV1, SAMSN1, ICAM1, GBP2, IL1RN, TYMP, NOD2, IFI35, SUSD6, PSAP,
RP11-12A2.1, ISG20, LACTB, IRAK2, SLC2A6, SOCS3, MAN2B1, CXCL3, SLC15A3, TNFRSF14, MGAT1, CD68, IL10RA, NEURL3, LILRB1, MMP19, MYO1G, TRAF1, PARP12, CCR5, DHX58, CD274, NIPAL4, CASP5, PIK3R5,
SRC, ADGRE2, SQOR, GPR84, OASL, CAPG, LGALS9, GRAMD1A, HCK, CXCL16, CEBPB, IFNGR2, CCL3L3, ZC3H12A, SECTM1, CD163, PILRA, CSF1R, C1QC, TICAM1, ADA2, PLEKHO2, JUNB, IRF5, SBNO2,
APOL6, NFKBIE, FOLR2, PIM3, SIGLEC9, COXFA4L3, BCL2A1, HCLS1, CYBA, IER3, TNFRSF1B, NFKB1, APOL2, IRF1, FOSL2, TNFAIP8, HLA-DQB1, CCL3, IFI30, IRF9, ADORA2A, EHD1, SLC43A2, CD84, SPHK1
